SUMO1
Homo sapiens, miEAA, NPInter mature

microRNAs (36):
hsa-miR-520a-3p hsa-miR-655-3p hsa-miR-877-3p hsa-miR-18b-3p hsa-miR-4306 hsa-miR-2117 hsa-miR-185-3p hsa-miR-3174 hsa-miR-140-3p hsa-miR-3179 hsa-miR-3183 hsa-miR-4293 hsa-miR-485-3p hsa-miR-149-3p hsa-miR-3127-5p hsa-miR-33b-3p hsa-miR-148b-3p hsa-miR-27a-3p hsa-miR-197-3p hsa-miR-4277 hsa-miR-146a-3p hsa-miR-532-3p hsa-miR-4273 hsa-miR-1296-5p hsa-miR-3199
hsa-miR-106a-3p hsa-miR-548x-3p hsa-miR-181a-2-3p hsa-miR-3146 hsa-miR-3188 hsa-miR-27b-3p hsa-miR-665 hsa-miR-3168 hsa-miR-224-3p hsa-miR-455-3p hsa-miR-18a-3p
